Organism: Homo sapiens
Source: miEAA, NPInter mature

microRNAs (65):
hsa-miR-101-3p, hsa-miR-1180-3p, hsa-miR-1183, hsa-miR-1205, hsa-miR-1252-5p, hsa-miR-1258, hsa-miR-1291, hsa-miR-1305, hsa-miR-139-3p, hsa-miR-141-3p, hsa-miR-143-3p, hsa-miR-144-3p, hsa-miR-146a-3p, hsa-miR-146b-3p, hsa-miR-16-2-3p, hsa-miR-186-3p, hsa-miR-1913, hsa-miR-195-3p, hsa-miR-196a-3p, hsa-miR-196b-3p, hsa-miR-200a-3p, hsa-miR-205-3p, hsa-miR-20a-3p, hsa-miR-2114-3p, hsa-miR-216a-3p,
hsa-miR-218-2-3p, hsa-miR-297, hsa-miR-29a-3p, hsa-miR-29b-2-5p, hsa-miR-29c-3p, hsa-miR-302b-3p, hsa-miR-302d-3p, hsa-miR-3122, hsa-miR-3123, hsa-miR-3163, hsa-miR-3183, hsa-miR-3198, hsa-miR-324-3p, hsa-miR-335-3p, hsa-miR-377-3p, hsa-miR-4261, hsa-miR-4278, hsa-miR-4279, hsa-miR-4280, hsa-miR-4294, hsa-miR-4309, hsa-miR-433-3p, hsa-miR-452-3p, hsa-miR-502-3p, hsa-miR-510-5p,
hsa-miR-520d-3p, hsa-miR-524-3p, hsa-miR-548d-3p, hsa-miR-548t-5p, hsa-miR-548u, hsa-miR-548v, hsa-miR-548x-3p, hsa-miR-551b-3p, hsa-miR-577, hsa-miR-581, hsa-miR-595, hsa-miR-600, hsa-miR-607, hsa-miR-654-3p, hsa-miR-875-3p

microRNA set: FGA
